positive regulation of urothelial cell proliferation
Sus scrofa, Gene Ontology annotations

Any process that activates or increases the rate or extent of urothelial cell proliferation.

Identifier: GO:0050677
Synonyms: up regulation of urothelial cell proliferation; up-regulation of urothelial cell proliferation; upregulation of urothelial cell proliferation
Parent terms: is a regulation of urothelial cell proliferation; is a positive regulation of epithelial cell proliferation
Regulates: positively regulates urothelial cell proliferation
Aspect: biological process
Evidence codes: IEA electronic annotation

Genes annotated directly (1):
- FGF10 (fibroblast growth factor 10): involved in, IEA
